Organism: Rattus norvegicus
Source: Gene Ontology annotations
Aspect: biological process
Evidence codes: IEA electronic annotation; IMP mutant phenotype; ISO sequence orthology

Genes annotated directly (6):
- Atp6ap2 (ATPase H+ transporting accessory protein 2): involved in, ISO
- Foxp3 (forkhead box P3): acts upstream of or within, ISO
- Serpinb7 (serpin family B member 7): involved in, IMP PMID:21945418
- Lrrc32 (leucine rich repeat containing 32): involved in, IMP PMID:31198639
- Cx3cl1 (C-X3-C motif chemokine ligand 1): acts upstream of or within, ISO
- Lum (lumican): involved in, IEA; ISO

GO term: positive regulation of transforming growth factor beta1 production
Any process that activates or increases the frequency, rate, or extent of production of transforming growth factor-beta1.
Identifier: GO:0032914
Synonyms: positive regulation of TGF-B1 production; positive regulation of TGFB1 production; up regulation of transforming growth factor-beta1 production; up-regulation of transforming growth factor-beta1 production; upregulation of transforming growth factor-beta1 production
Parent terms: is a regulation of transforming growth factor beta1 production; is a positive regulation of transforming growth factor beta production
Regulates: positively regulates transforming growth factor beta1 production
